# response to interleukin-12

Organism: Gallus gallus
Source: Gene Ontology annotations
Aspect: biological process
Evidence codes: IEA electronic annotation

Any process that results in a change in state or activity of a cell or an organism (in terms of movement, secretion, enzyme production, gene expression, etc.) as a result of an interleukin-12 stimulus.

Genes annotated directly (2):
- JAK2 (Janus kinase 2): involved in, IEA
- NFKBIZ (NFKB inhibitor zeta): involved in, IEA

Further genes annotated to more specific terms (9):
- A0A8V0ZVG0
- CD47 (CD47 molecule)
- CRLF2 (cytokine receptor-like factor 2)
- IL12A (interleukin 12A)
- IL12B (interleukin 12B)
- IL12B2 (interleukin 12 beta 2)
- PLCB1 (phospholipase C beta 1)
- STAT4 (signal transducer and activator of transcription 4)
- TYK2 (tyrosine kinase 2)

Identifier: GO:0070671
Synonyms: response to IL-12
Parent terms: is a response to cytokine
Child terms with annotated genes: cellular response to interleukin-12 (10)
